Disease: primary ciliary dyskinesia 9
Species: Xenopus laevis
Database: Alliance of Genome Resources disease annotations
Description: A primary ciliary dyskinesia that is characterized by autosomal recessive inheritance with outer dynein arm defect, neonatal respiratory distress, sinusitis, otitis, bronchiectasis, and variable occurence of laterality defects and has material basis in homozygous mutation in the DNAI2 gene on chromosome 17q25.
Identifier: DOID:0110622
Synonyms: CILD9; DNAI2-RELATED CONDITION; primary ciliary dyskinesia 9, with or without situs inversus
Parent terms: is a primary ciliary dyskinesia
Evidence codes: IEA electronic annotation

Associated genes (1):
- dnai2.S (dynein axonemal intermediate chain 2 S homeolog): implicated via orthology, IEA based on DNAI2 (Hsa)
